microRNA set: IgM binding (GO:0001791)
Species: Homo sapiens
Database: miEAA, GO Annotations indirect mature

microRNAs (84):
hsa-miR-7162-5p, hsa-miR-7162-3p, hsa-miR-1267, hsa-miR-301a-3p, hsa-miR-586, hsa-miR-377-5p, hsa-miR-504-3p, hsa-miR-5197-5p, hsa-miR-3689d, hsa-miR-6783-3p, hsa-miR-32-5p, hsa-miR-4795-5p, hsa-miR-367-3p, hsa-miR-4747-5p, hsa-miR-4423-5p, hsa-miR-506-5p, hsa-miR-130b-3p, hsa-miR-4537, hsa-miR-6780b-3p, hsa-miR-744-3p, hsa-miR-2115-5p, hsa-miR-3652, hsa-miR-939-3p, hsa-miR-516b-3p, hsa-miR-363-3p,
hsa-miR-6852-5p, hsa-miR-516a-3p, hsa-miR-367-5p, hsa-miR-6732-3p, hsa-miR-6849-3p, hsa-miR-3156-5p, hsa-miR-6809-5p, hsa-miR-4646-5p, hsa-miR-92b-3p, hsa-miR-130a-3p, hsa-miR-7847-3p, hsa-miR-1304-3p, hsa-miR-4772-3p, hsa-miR-122-5p, hsa-miR-7851-3p, hsa-miR-455-3p, hsa-miR-31-5p, hsa-miR-3977, hsa-miR-6851-5p, hsa-miR-4433a-3p, hsa-miR-649, hsa-miR-623, hsa-miR-5186, hsa-miR-4295, hsa-miR-490-3p,
hsa-miR-10b-5p, hsa-miR-6890-3p, hsa-miR-1343-3p, hsa-miR-6499-3p, hsa-miR-892c-5p, hsa-miR-942-3p, hsa-miR-5196-5p, hsa-miR-6086, hsa-miR-4780, hsa-miR-6742-3p, hsa-miR-3666, hsa-miR-204-3p, hsa-miR-3664-5p, hsa-miR-6501-5p, hsa-miR-335-5p, hsa-miR-6787-3p, hsa-miR-3135b, hsa-miR-106a-3p, hsa-miR-92a-3p, hsa-miR-7152-5p, hsa-miR-4430, hsa-miR-500a-3p, hsa-miR-3074-5p, hsa-miR-6736-3p, hsa-miR-19a-3p,
hsa-miR-4742-3p, hsa-miR-25-3p, hsa-miR-10a-5p, hsa-miR-544b, hsa-miR-301b-3p, hsa-miR-4768-3p, hsa-miR-630, hsa-miR-6516-5p, hsa-miR-454-3p
